Organism: Homo sapiens
Source: Harmonizome dataset HMDB Metabolites of Enzymes
Set type: metabolite
Association: protein-metabolite associations by manual literature curation
Measurement: association by literature curation

Genes (44):
- ATP10A (ATPase phospholipid transporting 10A (putative))
- ATP10B (ATPase phospholipid transporting 10B (putative))
- ATP10D (ATPase phospholipid transporting 10D (putative))
- ATP11A (ATPase phospholipid transporting 11A)
- ATP11B (ATPase phospholipid transporting 11B (putative))
- ATP11C (ATPase phospholipid transporting 11C (ATP11C blood group))
- ATP8A1 (ATPase phospholipid transporting 8A1)
- ATP8A2 (ATPase phospholipid transporting 8A2)
- ATP8B1 (ATPase phospholipid transporting 8B1)
- ATP8B2 (ATPase phospholipid transporting 8B2)
- ATP8B3 (ATPase phospholipid transporting 8B3)
- ATP8B4 (ATPase phospholipid transporting 8B4 (putative))
- ATP9A (ATPase phospholipid transporting 9A)
- CEPT1 (choline/ethanolamine phosphotransferase 1)
- CHPT1 (choline phosphotransferase 1)
- LCAT (lecithin-cholesterol acyltransferase)
- LPCAT1 (lysophosphatidylcholine acyltransferase 1)
- LPCAT2 (lysophosphatidylcholine acyltransferase 2)
- LPCAT3 (lysophosphatidylcholine acyltransferase 3)
- LRAT (lecithin retinol acyltransferase)
- PCTP (phosphatidylcholine transfer protein)
- PLA2G10 (phospholipase A2 group X)
- PLA2G12A (phospholipase A2 group XIIA)
- PLA2G1B (phospholipase A2 group IB)
- PLA2G2A (phospholipase A2 group IIA)
- PLA2G2C (phospholipase A2 group IIC)
- PLA2G2D (phospholipase A2 group IID)
- PLA2G2E (phospholipase A2 group IIE)
- PLA2G2F (phospholipase A2 group IIF)
- PLA2G3 (phospholipase A2 group III)
- PLA2G4A (phospholipase A2 group IVA)
- PLA2G5 (phospholipase A2 group V)
- PLD1 (phospholipase D1)
- PLD2 (phospholipase D2)
- PLD3 (phospholipase D family member 3)
- PLD4 (phospholipase D family member 4)
- PLSCR1 (phospholipid scramblase 1)
- PLSCR2 (phospholipid scramblase 2)
- PLSCR3 (phospholipid scramblase 3)
- PLSCR4 (phospholipid scramblase 4)
- PLSCR5 (phospholipid scramblase family member 5)
- PLTP (phospholipid transfer protein)
- SGMS1 (sphingomyelin synthase 1)
- SGMS2 (sphingomyelin synthase 2)

Set: PC(o-22:3(10Z,13Z,16Z)/22:3(10Z,13Z,16Z))
Link: http://www.hmdb.ca/metabolites/HMDB13457
